Organism: Homo sapiens
Source: Harmonizome dataset Pathway Commons Protein-Protein Interactions
Set type: interacting protein
Association: protein-protein associations from low-throughput or high-throughput protein-protein interaction data
Measurement: association by data aggregation

Genes (3097):
SCARB2, TBCD, PKP3, NCOA5, TRMT61A, H1-10, CNP, TRAPPC2L, DCAF1, PLEKHF2, MRPL47, RPTN, SAR1B, RPSA, RBMX, NHP2, PDLIM7, POLR2D, MED26, FERMT2, MRPS22, EXOSC5, MRPL46, CDKN2AIP, FLG2,
RPL18, INTS3, CCT2, CAVIN1, TAB1, NOL8, SKP1, KRT32, NUDT16L1, EZR, SIK2, CRYBG1, CHCHD2, HBS1L, GCN1, SEPTIN10, ATP12A, UTP3, DARS1, ATG5, HEMGN, ANXA11, CNN2, PSMB3, RAB2A,
VIM, MNDA, FAAH, ATG16L1, AR, UQCRC2, EEA1, PBXIP1, PTMA, PACSIN3, NAA10, EIF4ENIF1, SUPT5H, RPL15, PLEC, HPSE, DOK7, PGAM5, SRSF6, GALE, H2BC12L, PURB, SNX4, MBNL1, POLR3E,
HBA2, AQR, EIF2B3, MKI67, PCBD1, HOOK1, USP50, ESD, MYH13, CHD8, AGO3, TUBB4B, MLLT1, DSC1, ITSN2, NKTR, MRPS17, ARHGEF17, CALCOCO2, CSTF2, RPP30, EIF5A2, ARL8B, PSMC5, RBM7,
UNC93B1, RAF1, SLC25A3, ITCH, SLC25A33, DIS3, RAB15, SLC25A12, ZNF598, BCL2, G6PD, EIF2B1, MTAP, SF3B4, LDHA, FMR1, COASY, TUBGCP2, EIF4G1, SCN3A, F8, MTRES1, RPS14, MARCKSL1, MRPS23,
MRPL4, SLC7A5, RAB23, MARK3, NRBP1, RECQL, COMT, RAB9A, RAB3GAP1, RPS6KA4, CTNNB1, MAP3K1, TFAM, ATG7, CLU, PFN1, FRMPD3, GNAS, MATR3, CPSF6, PLCB3, RPS6KA3, ITGB4, ACADVL, PSPC1,
WWP1, PNP, CCDC86, CHCHD3, KIF3A, EPHA2, ZC3H14, SRP9, LEMD3, TARS2, IMMT, CCT5, LSG1, RPL35A, LTV1, SNRNP48, PPP2R1A, PGM2, ADCY5, PYM1, PKN2, PSMA2, CNPY3, FLNC, ARHGEF11,
VHL, RPA1, STAT3, DDX23, TUBGCP3, PATL1, TUBB3, API5, POM121, MRPL3, TBKBP1, SPAG5, TUT4, DOCK5, KIF23, EXOC6, LYPLA2, MFHAS1, RBM19, SRSF10, SGK3, PRDX6, MICU1, SKA1, RAB13,
LRFN4, FIP1L1, FSCN1, HMGA1, PRSS1, STK3, RTRAF, TRUB2, SKIC3, HUWE1, TJP3, EIF2D, ZNF346, MDM2, ERLIN2, SPTBN2, NOMO1, CSNK2A1, ANXA5, UBA1, AIMP1, SIGMAR1, PRKCSH, RDH13, LGALS7B,
CKB, PDAP1, NOC2L, SNRPD3, MED27, UBXN6, IGHG1, RPL30, CAPRIN1, NEK1, ALDH3A2, CDCP1, H2BC11, CSDE1, KRT15, DHX30, ANXA6, ECPAS, SLC1A3, SCAMP2, NADSYN1, EPB41L2, TPM1, GTPBP4, RCC2,
RPS17, TUBA8, ARMC10, TM9SF1, SIK3, ZWILCH, ARHGAP1, RTCB, RCN2, RIMS2, MRPL39, KIF1A, PPP1R15A, ANK2, ALDH2, VDAC1, SRPK2, TMTC2, HAUS2, NDUFAF3, PSMB2, PABPC1, LSM14B, CAV1, RB1CC1,
ME2, S100A16, PSMD12, ESR1, HSPA4, STK38, LANCL1, OTUD4, STX16, VPS33B, RPS6KA1, AMOT, ADAR, EXOC8, AAMP, ASH2L, MRPS12, MYH7B, PRDX1, KRT33B, RNF2, SHMT2, ERAL1, IARS2, RNPS1,
RUVBL1, NOC4L, COPE, MFN2, MON2, USP19, EIF5B, SNRPC, H2AC1, GOLGA2, RHEB, RPL36, RPL10, SNX2, ATAD3A, CPNE1, PRKAB2, ZRANB2, PLA2G4B, MTREX, RBM26, SNRNP70, ATP6V1A, SOX9, RALGAPA1,
ATP6V0C, PHB1, RMND1, WDR36, INSIG2, MAPK3, DDB1, NIPSNAP1, SRPRB, MRPL58, POLDIP3, DDX24, MTG1, WDCP, CNBP, ZFP91, ANKRD11, H2AX, TIAM1, STARD10, ZC3H13, GSTP1, HRNR, CADPS2, CWC15,
DDX3X, AK2, METTL17, MSH6, PITPNA, DDX5, COL8A1, PSMD9, BASP1, MED16, PDIA3, RCC1L, ATP5F1A, SEPTIN14, MORF4L2, SRP72, UQCRC1, HSPG2, HYOU1, ARAF, GDI2, HSD17B12, EHHADH, ARHGAP32, AMPD1,
TFRC, MAP4, DIDO1, MRPS2, NLRX1, ACTR3, HEBP1, FRG1, AIRE, PCGF2, ZC2HC1A, COQ8A, GLDC, SKA3, PSMC4, SSR4, SART3, TUFM, NDUFS8, HNRNPF, DIS3L, ALYREF, PTGR3, MRPS18A, PSEN1,
LRRC59, MRTO4, RPS6KA5, DECR1, MRPL43, ALDH9A1, LIMA1, MCM3, MYCBP2, SEC61A2, ULK3, RELA, ECH1, STBD1, RBBP4, NOB1, PSMD1, RBM34, MAP1S, YBX3, HCFC2, TYMS, TNPO1, CHD4, KLC1,
ORC2, COX4I1, BAP1, PPP1R10, KCNH2, PNPLA6, NOP16, WDR5, MIDEAS, LRRFIP2, ATG4B, CALML5, HSD17B4, EMD, LIN7C, GTF3C5, SUGP2, CWC27, TUBB2B, EHD1, RPA2, LIMK1, NDUFA5, TMED10, MCCC1,
FYTTD1, EXOC4, MYL12B, SLC2A1, H1-2, GLUD1, GSN, DOCK1, TRAPPC6B, GIPC1, MRPL2, SURF4, NARF, PALM2AKAP2, GAR1, PPP1R8, NUDC, STRAP, ACP1, DDX17, DNAJC13, MAPRE2, DHX8, HMGB3, KIDINS220,
ESRP2, MCAT, HKDC1, STRADB, RRAS2, ATP5MG, TKT, PHF5A, SNX1, RPS6, CLTB, IST1, SF3A2, MTIF2, EIF2A, DYNLL2, BAG5, BCAP29, ACLY, ATP5F1C, RPS16, MAP1A, RPF2, UBTF, TRAPPC9,
PLEK2, HBZ, CROCC, EIF2S1, STK31, TPI1, EIF3H, RBM17, UBL4A, MCM6, IKBKG, BBS9, ALB, SMC3, AIMP2, MYOF, COPS5, RANBP2, PAFAH1B2, PUSL1, CUL1, YEATS4, HSF1, SMARCA4, RPL34,
TOMM40, RBM12B, METAP2, SYNCRIP, YME1L1, ACTG2, PXN, RAP2C, MAP2K1, MED1, ATP6V1B2, TOP2A, MOGS, PHKB, GM2A, UBE2N, NCK1, IQCB1, VARS2, NUP210, PCBP1, PSMB5, EIF4A3, AURKA, DIMT1,
RPL31, MCM5, MRPL55, RPL27, LUC7L, RAB4A, PPIL1, KIF5B, LAMB2, MRPL13, PLEKHG3, TTC21B, SNPH, GPC4, ACTG1, CRNKL1, PSMB7, EHMT2, STT3A, AGL, ENKD1, TMEM160, CNN3, GCC2, LASP1,
PTGES2, HCFC1, PRKAR1A, SNRPF, P4HA2, TRPV4, PPP1CB, VAC14, FLAD1, NDUFA10, ATP6V1D, NOC3L, SYNJ2BP, HMMR, NPM1, CAMSAP3, PCBP2, H2AC7, PKP2, ANXA7, PACSIN2, PRKAG1, HEXIM1, MSR1, YBEY,
KCTD12, RPS12, NEB, GEMIN4, ACACA, SPTBN1, MOS, PNN, SERBP1, LCP1, RAPGEF2, CHLSN, PSMA4, ATP6V1C2, AGK, KRT17, IQGAP3, TRA2A, RPS9, SPTAN1, UNC45A, OSBPL10, JAK1, OGDH, STAG1,
ERBIN, GTF3C3, SEPTIN11, PRPF31, OXSR1, ELOB, SNRPD1, TNK1, PRPF6, GFAP, ACTN4, AKR1C1, EIF2B4, KRT80, ANKHD1, TUBB, CTU1, TUBG1, MDH1, MCM4, FAF1, DIAPH1, HNRNPAB, ABCF1, HGS,
CCDC50, FOS, STUB1, ALDOC, HNRNPK, EIF4E, STT3B, EMG1, FKBP1A, QPCT, PRKCZ, BSN, ENO1, HSPA5, MGME1, NDUFV2, MCM2, SNHG32, TNFAIP8, RBM42, PTBP1, RO60, TMEM33, CSNK1A1, PSMD13,
RPS29, NIBAN2, MAGOH, SEPTIN7, RRP1B, DDX54, TIAL1, MAPK8, RBM25, WDR6, CCT8, VPS25, EXOSC10, RPL29, SREK1, TPX2, NPEPPS, MRPS27, EPHX1, PPA1, MRPL14, PSMB1, OGT, RNH1, FXR2,
RAB7A, KRT16, TRAP1, DLD, TOM1, UCHL5, PIM1, DDRGK1, EIF2S3, AFG3L2, STAT1, RNASEH1, TMT1A, TUBB4A, GNL3, UTP23, EIF3K, CCAR1, BCKDHA, ATP9A, PRDX4, UBR3, DNM2, KIF2A, H1-4,
SRSF1, SMC1A, PPP1R12A, VPS4A, AFAP1, SACK1G, MRPL17, ACAD9, EEF1E1, CELF2, HIP1, PPL, SAR1A, RPL3, ERBB2, CCDC59, TRIM56, TRAFD1, KLB, KAT5, PNPT1, TMEM109, CHD3, IQSEC1, SDCBP,
PDF, NOA1, ERP29, PEG10, GLO1, HNRNPA2B1, PGK1, LIN7A, HDAC5, YWHAE, CAMSAP2, HBE1, CPT2, PAN2, RHOT1, PPP2CA, TUBA1C, IPO7, NCBP2, SCRIB, IGHG2, TMEM161A, MDC1, SUB1, TRIM25,
GNB1L, SRSF5, KHSRP, SLTM, MAGT1, SAG, TTI2, STAU1, P3H1, PHC2, RAD23A, MOB1A, MACROH2A1, TGM2, BUD31, IGHM, SACK1H, RPL38, HPRT1, SEPTIN8, SKA2, MOSPD2, BCCIP, DGKG, MORF4L1,
KLC4, NSUN4, PCK2, GLRX3, GPRC5A, RBM4, SLC12A3, EDC3, MTCH1, GRPEL1, TAGLN2, MPHOSPH10, RBMS1, LAGE3, TWNK, MTOR, CENPF, TFB1M, SMARCC2, DCTN3, ATP5F1D, NOP53, PCMTD2, PEX5, ANXA2,
ACTB, FAM234A, GRIA4, EPB41L1, CACNA1E, TECR, VIPAS39, COPB2, CAD, RFC4, CYP2C8, AGPS, SEC13, ESYT1, VAMP7, DKC1, KYNU, PHKA2, TRAPPC4, TARS1, CAPN1, SLK, CDK5RAP2, PFKL, ARHGEF12,
IGHA1, KRT6B, GBF1, AIFM1, RACK1, PRPF40A, PAFAH1B3, USP7, POTEH, MRPL24, TNIK, RBX1, TOE1, USP15, MRPL37, RPL22, GAK, SMAD2, JUP, KIFC1, ATP1A1, ARHGAP17, PPIH, PLK1, SEPTIN9,
TTN, MED12, RIF1, RAVER1, VPS45, MRPS9, SUZ12, MED20, AGFG1, AP3B2, S100A10, HSPA7, DBT, CCND1, RPS19, NBR1, CYP4Z2P, BZW1, RIMS1, LRRC15, MARK4, IDI1, XAB2, ACOT8, ISG15,
CS, VTN, HSP90AA1, MAPKAP1, MRPL40, GTF2F2, ARHGEF7, TINF2, MRPL28, TMED7, POLR3D, AP2B1, SPECC1L, RICTOR, XPOT, DDA1, TFB2M, RBM27, BLVRB, IK, TNRC6B, HSPA4L, ZNF207, PYCR3, NDUFV1,
FNBP1L, HSP90B1, HNRNPDL, AMOTL1, EIF3B, STX18, TUBB6, CORO1B, RMDN1, SNW1, FNTA, MAP2K3, ANP32A, RAB6A, WDR62, YTHDF2, CDC37, UTRN, PLRG1, PDE4DIP, SLC30A9, TXNDC12, YARS2, UPF1, ARHGAP21,
PRDX2, FKBP8, EFNB1, HNRNPA1, EP400, PUM3, SART1, C8orf33, BMS1, AAK1, GADD45GIP1, MPDZ, CARHSP1, MRPL53, EIF3G, RAP1A, ACSL4, ATP5ME, BEND5, MYO6, NVL, PDCD5, GPC6, ZSWIM9, NAP1L4,
PCMT1, TRAPPC2, NUFIP2, SDF4, SURF6, C1orf116, RPS6KA6, PIP, MRPS10, RABL3, DNM1L, IGF2BP3, METTL16, LMNA, BOLA2, RAB5A, DHCR7, DDX6, PGRMC1, RCBTB1, PTPN13, CYCS, MRPS25, TRA2B, RALGAPB,
FDFT1, RPL26, MYLK2, KEAP1, SCFD1, CORO1C, PPT1, YTHDC1, USP11, UBAP2L, RHOT2, RAC2, CMBL, PABPC3, TRIM45, MED15, DYNC1LI1, RAB1A, AUP1, APOBEC3B, TMC1, TFIP11, MED14, CELF1, GUF1,
TGM3, SRRM2, RAB39A, ASB16, IQCH, MME, NOP14, NSMAF, TTLL12, MZT2B, MED23, RAB11A, TAP1, DENND3, RAN, OXA1L, KYAT3, PKHD1L1, RPS10, TBC1D15, SERTAD4, MOV10, MARK2, BAG2, CUL3,
IPO5, CSN2, LONP1, NUAK1, KPNB1, SYK, HADH, SSRP1, HSPD1, RBM3, BLOC1S6, SMAP2, DEK, PSME3, UBD, STAMBPL1, CDKN1A, FHL2, TERF2IP, RPA3, MED24, FIS1, MRPS24, PRMT5, EIF2B2,
EXOC3, NACA, KLHDC2, SLC5A1, POLR3A, MRPS7, MRPS14, BANF1, SQOR, LSM2, DSP, LMBR1, COBLL1, PRKAA1, NRAS, LRP10, MYG1, PSMA3, PEBP1, SH3BP4, HNRNPL, ZNF25, ALKBH7, DHX36, ZNF20,
PTPN1, PCGF6, TEFM, CDK13, ACSL1, SEC16A, TRAPPC1, PMPCB, RCN1, ZC3HAV1L, SRPK1, AFDN, ONECUT1, ARHGAP8, FN1, F7, CFL1, MTFMT, TTI1, B3GNT1, HSPE1, EXOC2, H1-5, TRIM41, MAX,
TNPO2, HARS2, CPSF7, NME2, MAGOHB, PRXL2A, PSD4, NUP88, RAB8A, OPA1, TRIAP1, TOMM70, FAHD1, SMTN, DCAF7, ROCK1, SEC23A, CISD2, ASNS, SRSF2, ESYT2, NCOA7, HEATR1, OSBPL8, PAK5,
SUMO2, BACH1, NAA38, MRPL9, UHRF1, PIMREG, FGD4, YWHAH, WASHC2A, GTF3C2, PRPF19, EPB41, SNCB, RALB, PRKAB1, ARL8A, TRIM38, SMC4, SQSTM1, BRSK1, CDC42BPB, SKI, PSMD7, SF3B3, RHOA,
SFXN1, SLC25A22, VPS37B, NNT, KRT4, MTPN, EML4, STK38L, PKLR, NAP1L1, CCDC77, CALD1, DDX1, STOML2, HMGB2, SCAMP3, SOX15, RAP2B, ELMO3, NUDT1, RAB33B, LUC7L3, ERO1A, NELFE, ZNFX1,
CDK9, METTL21A, MARS1, LPCAT1, ANKFY1, RPL14, CPAP, XRCC1, VCL, SUCLA2, RFC2, TUBA1B, ADRM1, PIN1, RASSF1, POLR2E, ERN1, PTRH2, HAUS1, EIF5, PRMT1, DDX46, MTPAP, TBL2, ARHGEF1,
POLR2A, ACOT13, KHDRBS1, ERI1, FARS2, AKT1S1, CYP51A1, SLC25A1, BAG4, MRPS31, RGS3, HTATSF1, WDR26, MRPS15, RPS21, FLCN, RAB43, AP1M2, SACS, RPS8, H3-4, PPID, NANS, EEF1D, TK1,
TERF2, CUL4A, DUSP3, AP1G1, CCT6A, RABL6, LSM3, UGDH, PRKAR1B, LLGL2, DNAJB12, ZW10, STAT5B, PA2G4, STRBP, RAD50, GNL2, STX4, CLASP2, PHC1, SSTR3, FUBP1, NCKIPSD, PKN1, SDHA,
PRPH, AKAP9, LARS1, AGO1, EXOSC9, BROX, FOXP1, NPLOC4, PSMA5, MACROD1, MRPL16, BPIFC, DNAAF4, ZFPL1, CCDC88C, MYO1C, RAB3GAP2, HEXA, SHC1, FAR1, KRT13, DYNC1I2, CHMP2A, H2BC1, UBAC2,
DHRS7, ZNF787, HSP90AB1, DUT, MYC, SFT2D3, USP9X, SNX5, DGKZ, YARS1, RPS2, PYGB, MSH3, YTHDC2, FAM151B, RBM4B, KRT35, FERMT3, COPA, PRKG1, RASSF5, ARSB, TENT4A, RBM22, TUBA4A,
VPS26A, MRE11, LAMP1, PTCD1, HBG2, ECI1, GP1BB, RPLP1, ATP6V1H, TXLNG, GNB2, SAMHD1, KLC2, SF1, RPS15, SIK1, CNDP2, ACO2, STX17, GOSR2, SACK1D, DNAJB11, NOD1, SNRPA1, TOR1AIP1,
FLNA, RBMS2, PRKN, CDK19, PC, TOP1, FNIP1, TTC1, MTHFD1, NAT10, NEK9, TJP2, RDH11, RPS5, HSPBP1, OSBP, RPL36A, LRPPRC, NSDHL, NUMA1, USE1, EIF4EBP1, PARS2, DMAP1, PRKAG2,
IKBKE, FLII, HDAC2, ABHD10, SNF8, GRIPAP1, GRWD1, LGR5, ACAA1, PYGL, BCL2L2-PABPN1, VPS41, ADCY8, YTHDF3, MRM3, SARS1, TRIM11, KRT10, CCT4, EZH2, BCAP31, WNK4, PTPN23, GOLPH3, CPSF2,
HSP90AA2P, RBM14, CLNS1A, SFPQ, LMAN2, KBTBD6, KSR1, BAZ1B, ARL6IP1, RALA, ERGIC1, WWP2, SCCPDH, MSI2, NUP155, WDFY3, RNASEL, TANK, GARS1, SIPA1, FNBP1, PLEKHA5, PHGDH, MAP3K7, IFT54,
DDX39A, MYH4, LGALS1, GALK1, ARG1, GTF2E2, PDLIM5, CRKL, LRBA, VDAC3, PDHA1, KRT18, ABCB7, DPF2, PLS1, CNOT1, AP3D1, YWHAZ, GTF2B, PTBP2, FLNB, CACYBP, SRSF11, INPP5D, LMO7,
CAPZA2, PPP1CA, NMT1, AZGP1, PFDN2, CAMK2G, SAFB, PSMD6, TMEM214, KARS1, KRT6A, U2AF1, SAP30, MRPL1, CCT3, FLOT1, TRMT2A, HLA-B, SEPTIN2, ETV3, UBC, TRAPPC5, SPR, ALKBH5, ZNF510,
APOE, VPS16, WIZ, NAA15, PI4KA, ETF1, POTEKP, AASS, KRT8, GMPPA, SIN3B, RPS27L, IFI16, NKRF, MAPK1, HSPH1, MDH2, DOK6, XPNPEP3, HNRNPM, LRP11, ILF2, SPIN3, G3BP1, RBM8A,
FOXK2, CHMP1B, MRPS28, RPL28, ARFGEF2, GIGYF2, GMDS, CHMP1A, RPS25, POLDIP2, RBMXL1, PRDX5, DGKE, NOLC1, PKM, APEX1, VAT1, CIP2A, IDH1, NARS2, VCP, RPL17, MCM7, EIF3M, LARP1,
CD93, NCK2, DAZAP1, WSB1, LAMTOR1, PDCD4, IPO4, CCNT1, DDX18, MAP1LC3A, CDCA4, IARS1, HAT1, SERPINH1, DNMT1, SMU1, LRCH1, TRIP12, PDPK1, ALDH18A1, JUN, FKBP5, PRRC2A, DDX47, TTC9C,
TRIP13, ERP44, HADHA, VPS18, SDC3, TBC1D4, XIRP1, ITGA4, QKI, UBA5, KRT75, MAP2K2, RBBP7, TRIM24, VAPB, NDUFA13, SP100, GSTO1, YES1, PIK3C2B, PCM1, RPL11, UBN1, AKAP11, PDCD6,
AP2A1, COL17A1, PPP4R3A, MRPL19, ANXA9, SYNE1, ANKRD30B, SHROOM3, C19orf53, SNRPA, ELOC, NEDD4, PLCD3, GYG1, RABEP1, TSR2, RAB18, THEM6, WRNIP1, RAB17, STON2, GPAT4, SCP2, EIF3E, GPR37,
CSTF3, MRPL49, SKIC8, PIPOX, PGAM2, PSMG1, OLA1, POP1, TTC4, KLHL38, DHX16, PPP6C, TUBA1A, NUCLEOLIN, POFUT2, FANCC, DOCK9, CDC73, SMURF2, ARAP1, PPM1B, POLR3C, ATP6V1G2, TMPO, CUL5,
PLEKHA7, PSMD4, DST, PABPN1, NDUFA2, FYCO1, PPIA, CEP250, NQO2, SRP14, NOP58, EBNA1BP2, ZMPSTE24, CBFB, VPS33A, PFKP, KRT6C, MAT2A, DNAJB6, SOD2, RAB10, NHERF1, MPP2, GATA1, RPS27,
TRRAP, RPL37A, RPS18, RBMXL2, SNRPE, ADGRV1, SLC3A2, ABR, H2BC17, RPS15A, ATAD3B, SON, GLB1, TOR1B, SSR1, HEXIM2, STX3, NUP93, GZMA, SNRPB2, RPUSD2, TMED1, APOBEC3C, TUBB8, RRBP1,
USP34, VPS51, SUPV3L1, NAXE, THOC2, ALDOA, PTP4A1, UBE2L3, TOP2B, EXOSC8, ERI2, SNRK, CAMK1D, IGKV1-5, ANXA4, ILF3, NUCKS1, H2AZ2, ACTBL2, GVINP1, TP53BP2, HSPA8, KRT73, ACOT11, GNAI3,
XPO1, KANK2, RBM12, PTGES3, PYCR1, GRIN2D, NR3C1, BAG1, RBM15, SPIN1, RNPC3, DCPH1, SCMH1, DCUN1D1, KRT9, CLTA, GANAB, PCID2, CAMKK2, DHRS7B, H2BC21, CBS, HMGB1, MRPS18C, LSM6,
TXN, HIRA, ACAP2, MRGBP, BAZ1A, EIF4G2, EXOSC7, PABPC4, MCL1, EIF2B5, DDX27, G3BP2, CDC20, SMAD6, H2AJ, PALS1, TRIM33, MRPL41, HERC2, NTPCR, OBSL1, IRF1, EXOC1, KLHL40, TM9SF4,
KPNA2, PPP1R9B, GRN, CYLD, MYOCD, HSDL2, LACTB, DYRK2, HSPA9, MED4, MTX1, TMX1, TTBK2, CCNC, RARS1, TEX10, MRPS6, SEC31A, MRPL12, DDB2, KTN1, AARS1, POLR1F, MAD2L1, CLINT1,
STEAP3, FOXP3, SRSF4, KRT76, YWHAB, PPRC1, IGF2R, PPP3CB, PSMA1, NUSAP1, RARS2, DIAPH3, FAM120A, EXOSC4, PYCR2, TUBB1, ZNF512B, DHX29, PRPF38B, FOXK1, LGALS3BP, HAX1, XPC, GAPDH, MRPS34,
BMP2K, KRT31, PSMD8, PSMC3, FXR1, FTSJ3, CDC42EP1, MAPK7, DLAT, NIP7, KRT82, HSPA2, TIMM44, PSMG2, VSIG8, CANX, PTCH2, SLC25A13, DCTN2, RPAP3, MAP1LC3B, SCO2, GRB2, BLOC1S5, DGAT2L7P,
BET1, CSNK1D, ZNF24, MYO1B, ECSIT, ZNF326, MMUT, AGO4, MRPS16, TMEM102, KLHL12, RPL32, RPL19, SNAP29, PINK1, TMOD3, CYB5R3, WDR11, MRPL22, DDX3Y, CTSA, ATP6V0D1, BRAF, S100A11, UGP2,
PKP1, RPS24, CAND1, USP39, KRT85, L1RE1, PFKFB3, HNRNPA0, PAX8, PIGK, MRPL32, RPL4, TRIM28, HBG1, HSPA1L, KATNA1, TBK1, SRPRA, ATP2B4, TUBGCP4, DNAJC7, SUMF2, DDX42, AKAP5, PDCD10,
CIZ1, URM1, EPS8L3, VDAC2, S100A7, TRAPPC10, PRPF4, DDX50, DLST, PES1, APOB, STRADA, WDR1, SUMO3, PRKCI, BIN1, MRPL15, CTU2, AURKB, TP53BP1, NECAP2, PUM1, ZC3H18, VPS36, FEN1,
URGCP, LEO1, FAM110B, PCCB, EXOSC1, FCF1, ZNF638, AP2S1, CTCF, CIRBP, SF3A3, HNRNPH2, CUL2, HACD3, UTP18, NCAPD3, UBR5, CDC5L, PLA1A, MCCC2, RPL27A, TMED9, APOA2, LYAR, KDM1A,
VPS28, YAE1, CDK7, MAP7, TAF15, TIA1, H2AC4, CPS1, RANBP17, CERS1, PURA, MED13L, PRKACA, DAGLB, CPSF1, SNRPB, GTF2I, MELK, TUBAL3, CBX3, HK1, MAP2, GYS1, INPPL1, PRKCA,
TERT, FOSL1, HDHD5, RFC3, PSMC1, PPP2R1B, ARF4, HSPA6, GPATCH4, DNAJA2, LAS1L, SGO2, PLS3, NIF3L1, PHC3, GCDH, MARK1, SNCA, DDX28, MED17, POLR2I, ZFR, ARHGAP35, ISCA1, PRDX3,
BAG6, FGFBP1, UBB, CFTR, DNAJA1, ARNT, SSBP1, HSP90AB2P, PPIL4, MRPS30, RRP1, MRPL50, APAF1, XRCC5, DARS2, ESR2, SLC25A11, ACIN1, BRIX1, STMN1, TRIM21, KRT19, DPM1, TFG, APMAP,
TSLIG2, CRK, PDCD6IP, CKAP4, SPTLC1, ACAT1, DYNC1LI2, RPL13A, MYH10, PLOD3, TRMT112, EPB41L3, CSTF1, PSMB6, PDIA4, STK4, UBASH3B, RRP12, COPB1, MMAB, WASF2, PTK2B, BMI1, UTP14A, ARPC5,
EIF3F, EEF2, LUZP2, EIF4H, EP300, C1QBP, PSTPIP1, CBL, PHB2, NARS1, STAM, SNRNP27, DSG4, ILKAP, BRD8, RPS19BP1, KIF4A, UFL1, TIMM21, EIF2AK2, SLC25A6, EIF4A1, SF3B5, RIN1, GNPAT,
HK2, DSG1, SMAD4, PJA1, SF3B2, RSU1, SLC25A5, RIPK3, SERPINB13, EHD4, CTNNA1, PWP1, TELO2, EIF3L, NOP9, DHX57, ARHGEF6, DUS3L, NASP, ATP5F1B, DNMBP, SRP68, KRT2, PMPCA, EIF3CL,
LIMS1, IPO8, SENP3, CCT7, PICALM, CLTCL1, EPPK1, SEMG2, CDK2AP1, ATXN1, ATR, RTN4, IGF2BP1, FOLH1, PRPF3, DAPP1, CHMP5, ABCE1, ZC3H15, CDK17, XPO7, ERGIC3, RBFA, THBS1, NOP56,
PLA2G4A, SRRT, FMNL1, CLIC2, MRPL21, AARS2, RTN3, DYNC1H1, H1-0, PLEKHA2, PRRC2C, PSMC6, GGH, GART, GOPC, ERLIN1, KRT71, CHERP, BAG3, TLE3, RFC5, PSME4, ARF6, CPNE3, TAP2,
ZMAT5, MRPL51, CAB39, THOC6, STX12, DNAJC10, SIN3A, ETFA, NCAPG, RCC1, MTHFD1L, SRM, MICU2, SIRT2, POP5, QARS, TLN1, CDK1, KRT1, MAP1B, GDPD1, RPL36AL, CDK4, CBLB, DYRK1A,
PDS5A, GNB1, THNSL1, CHUK, CWC22, RPL23A, KRT5, STK11, ARF1, FBXO6, SEC22B, DGKA, CEP76, POLD1, TOR1A, AZI2, MYBPC2, SRPX, SCAMP1, SMC2, PTPN6, MIF, PLIN3, RNMT, ANP32B,
RING1, LRRK2, NXF1, RPS7, S100A4, PRKAA2, TCF20, MPRIP, SLIRP, MAP3K11, NUP50, EPS8L2, DMD, TSLIG3C, EPDR1, VPS29, INA, MALT1, CHTF18, CFAP52, IDH2, MYH14, PRKAR2B, GSTK1, ZFYVE1,
SMN2, SNRPD2, KRT27, PDIA6, UBL5, DOCK6, EIF4E2, AKAP7, DNAH2, AHCY, FUS, NEDD1, MAPKAPK3, UQCRFS1, WEE1, TOMM34, ATXN10, RPS13, ATP6V1E1, RAB19, ADIPOR1, AXL, ATM, PPP1R7, EXOC7,
CUL9, RANBP6, RPL7L1, RANBP1, STX5, ZYX, HIP1R, SNRNP40, MAP2K4, MRPS18B, CYC1, CTSD, SDF2L1, MRPL44, TCERG1, EIF3D, RRP36, BUB3, PRPF8, TGM1, IMPDH2, TSLIG3B, EPS15, PSIP1, MRPL18,
ZC3HAV1, SET, PEF1, HSBP1, ASPSCR1, CDK3, RPN1, ANXA1, UBR4, WFS1, NCOA3, EPB41L5, PUS1, ADNP, CDK11A, DAB2, MYH7, FBXO22, NOP2, COPG1, PPP2CB, FASTKD4, EIF3C, ST13, PUS7,
RPL13, PIH1D1, H2BC13, HSD17B10, IRS1, TEX15, MSN, RFC1, ENO2, SMARCA5, HDAC6, MED8, PGRMC2, CEP72, NHERF2, SPATS2L, UBA52, GABARAPL2, MRPS35, RAE1, ACACB, PIKFYVE, GABARAPL1, MARCKS, RASL11A,
HNRNPA3, CAPZA1, DBR1, PSMD3, ESF1, COPS6, ACTN1, TRMT6, AHNAK, IRS4, RAMAC, FAM91A1, ATIC, RAC1, HNRNPD, SGPL1, SEC61B, RPUSD3, GPI, LSM1, STIP1, KRT78, PFN2, HNRNPR, BECN1,
HNRNPH3, SRI, SLC16A1, GOSR1, PCCA, PGGT1B, TRIM29, MAMDC2, DHCR24, NEFH, SUPT16H, CSNK2B, SRSF12, KRT24, MALSU1, TMLHE, SEC24A, RPL18A, SHB, MEAF6, TPR, GRIN1, SMARCAL1, WDR77, MTDH,
CREBBP, LETM2, ILK, VAPA, GOLGB1, PIK3C2A, DDX21, TICAM2, PACSIN1, LGALS4, RPS26, HNRNPUL2, LLGL1, NOP10, KRT81, PSMD11, HNRNPUL1, RAPGEF4, PDK3, POLR2H, MRPS21, MED9, NDUFS2, TF, P4HB,
EEF1A1, SYMPK, ERC1, CLIC5, IRAG1, COLGALT1, DAP3, ZFYVE9, EPS8, NUAK2, MAPT, DGKK, PRP4K, CLPTM1, IGF2BP2, HIKESHI, SETX, FAT1, LARP4, CEP57, TXNDC5, GNAI1, SEC24C, CENPV, MACF1,
COG4, YTHDF1, MRPS26, TOX4, AKAP8, MRPL27, POT1, XRCC6, MYO18A, DDX20, PARP1, MED25, ADAM10, PRH2, SRSF9, PPP4C, TRAPPC6A, CHP1, COL1A1, DCD, NUCB2, ABCD3, EPN1, RPS3A, RAP1GDS1,
SCYL2, SMARCB1, VAV2, U2SURP, NCLN, ASB10, PPM1A, FCHO2, GEMIN5, SACK1F, SNX3, AGRN, GABARAP, SNAP23, AGBL1, PSMD2, HSPB1, CLCC1, EIF2S2, PPP5C, MAP3K5, SOD1, CCDC117, GOT1, POLR1A,
RPS20, CTTN, PTBP3, WBP2, RPL21, ARCN1, RANGAP1, DNAJB1, PSMC2, MDN1, PRR5, MRPL10, TALDO1, IRGQ, AIDA, GNA11, CAVIN3, SAFB2, ACTA2, FLOT2, SPRTN, RAB14, PIK3R2, RPL10L, NQO1,
WWOX, CSNK1A1L, GTF3C1, VASP, EIF4B, ZWINT, ATP5PO, SNX13, RECQL4, EEF1A2, ACSM3, BACH2, RACGAP1, BUD23, LAMB1, DCP1A, HEBP2, CALM1, MRM1, RRS1, OAT, MVP, MYSM1, S100A9, ISG20L2,
EXOSC3, KCTD3, VTI1A, NOM1, EPRS1, FER, MED29, RAD52, CDSN, WDR45B, HCLS1, RAI14, SDAD1, LMNB1, CSE1L, NDUFS3, IQGAP2, EIF3I, EIF5A, BTF3, RUNX1, TEC, CARM1, S100A8, MLF2,
DNAJB5, PEG3, TMED2, EXOC5, KCNAB1, COIL, HLA-C, GRB7, NFKB1, NSF, CBX4, PNO1, SEL1L, SFXN3, SPINDOC, KRT14, DRG1, POFUT1, CASK, TLN2, RAP1B, MRPS5, PLEKHH1, HNRNPLL, MED13,
ING3, NGRN, GLYR1, RPS3, CAPNS1, GNB4, KLF5, CPOX, C18orf32, MSH2, PSMB4, MAPRE1, NFX1, NDUFB4, CDYL, MRPL54, UBE2M, DDX39B, DBN1, SUMO1, SARS2, ORC3, FUBP3, PDIA5, RBM28,
CSNK1E, HNRNPCL1, LSM12, ABAT, PTCD3, EIF4EBP3, RPL23, EXO1, UCK2, PTK2, MYCBP, SLC25A18, PMVK, HERC1, TUBB2A, CBR3, MRRF, GSK3A, APRT, TRMT10C, POLR1C, AGO2, POLR1E, NELFB, KBTBD3,
SEC23B, ANAPC1, RPS4Y1, ACADM, HDAC1, DNAJC3, GNAI2, PIK3R1, RPS10P5, NDUFS1, ARPC3, LAD1, KRT77, NAPA, DDR1, NONO, SF3B1, EDC4, FASTKD2, PCNA, RPL5, SMCHD1, GOLGA7, CLPX, STOM,
APC, DHRS2, TXLNA, PDE4D, RPLP0, DOK1, ZC3H4, TBC1D2B, SPTLC2, HLTF, CAT, FANCD2, IRAK2, RAB5C, NCBP1, ANKRD17, H1-3, DNAH3, FCHSD1, BCLAF1, RINT1, HTT, BAIAP2L1, ATG3, PACS1,
PTOV1, TCOF1, SDHB, ITGAV, SNRNP200, ASAH1, EIF6, MYO7B, PSMA7, LDHB, NEBL, ELAVL1, H2AC13, RPL37, PPP2R2A, CTNNAL1, ACTA1, CUL4B, RUVBL2, SEC24B, CTNND1, MRPL20, SWAP70, ANXA3, BCAS2,
EPS15L1, ITGA5, RPUSD4, ARPC4, YWHAQ, MMP2, BNIP2, DICER1, ADRB2, ZC3H11A, VTA1, CMAS, PSAP, PLOD1, TJP1, NFATC2IP, MLEC, LRRC47, RAB3IP, OTUB1, PTS, PEX19, YBX1, PELP1, CLEC4M,
USP24, CDIPT, HNRNPC, MEMO1, CEP97, EIF2AK4, UNC80, RAB35, INPP4B, GSK3B, SKIL, CLPB, PITPNB, PRKCD, IPCEF1, PPP1CC, APLP1, CD2AP, POLR2C, CHTOP, LIN28A, ASCC3, EIF3A, TCF12, HNRNPA1L2,
SRRM1, RPN2, XPO5, VPS4B, LARP4B, VAMP3, HADHB, MRPS11, GMPS, GOLIM4, COA6, CSTA, SNU13, WDR18, ARL1, POLRMT, MET, DTD1, FAU, RPL7A, TSLIG3A, VMAC, HNRNPH1, AKR7A2, ZCCHC8,
DDX41, ACTR2, VPS35, EGFR, RBM39, SGCG, MLST8, PRAF2, SACM1L, NEDD8, PDHB, TP53, ASF1A, LIG3, YLPM1, CTPS1, BZW2, LSM7, ACTL6A, ZCCHC3, IDS, NUP205, RPP38, GLA, ARHGEF2,
MAPK8IP3, TUBA3C, TSSK6, CSTB, CTSH, FASN, PAICS, TSN, EXOSC2, GAA, POF1B, SEC61A1, R3HCC1, MAPK14, PTPN11, SMARCC1, YWHAG, H3-3A, SERPINB3, RBBP6, PRPF39, MAP3K14, RDX, SYNE2, DGKQ,
CNTRL, EPHB4, RPS4X, KRT3, PPIG, CPNE8, PARN, PRKCB, ATP5PD, RPS11, QPCTL, RBM10, ACTC1, H2BC7, COXFA4, TNK2, TARDBP, PDCD7, ARFGEF1, CDK2, RAB5B, MAGI3, BCAR3, SERPINB12, CLTC,
RTCA, POLR1B, CDC14A, RPL10A, PRORP, NRIP1, CLIC1, THRAP3, SNX14, PDRG1, DGKH, HDLBP, BCL2L12, ATP6V1G1, RBPJ, FASTKD1, FECH, TIMM13, POLD3, ARR3, ADD1, U2AF2, MPG, NIPSNAP2, TDRD5,
CKAP5, XRN2, SMURF1, TENM3, STXBP5, HIBCH, STK10, KIF20B, SCFD2, USP8, LMAN1, MYL6, XPO4, MYL12A, RAB21, H2AC21, PUF60, SPOUT1, MRPL48, HNRNPU, ARL2, AP2A2, SRSF3, COPRS, ADAMTSL4,
SCAP, ARRB2, SND1, SLC27A2, CHMP4B, ARHGEF10L, TIMM50, SSB, USH1C, CAPZB, DHX9, TNRC6A, AKAP8L, SAP18, CDC40, EIF4G3, ATP2A2, HM13, RPS4Y2, PPP2R2D, GUCY2F, LOX, MYL4, DSC2, INTS1,
LETM1, MAGED1, STK33, ACSM2B, TSR1, PPP2R2B, PRKDC, SRSF7, TRIO, UCHL3, SMAD3, DDX56, ADD3, HECTD1, RPLP2, SERPINB2, COPZ1, RPL6, DHX15, KRT7, NABP2, RPL7, PSMA6, RPL26L1, ATG4A,
PDXK, SCAF1, RPL35, CHCHD1, CDK5RAP3, LYPLA1, AKAP1, SHOC2, ATP1A2, LUC7L2, RPS23, PSAT1, BCAR1, NME1, MYO1D, SUPT4H1, RPL12, FKBP10, GTF3C4, TPM3, LLPH, FKBP4, ATP5PB, MRPL11, ALDH1B1,
TFPI, EFTUD2, STXBP2, MAP7D1, PDS5B, RAB11B, H2BC15, UBE2NL, AP2M1, DDOST, LIN28B, ACOX1, MCU, SUMO4, NUDT21, DNAJC9, PLG, RPL8, CALR, DTYMK, TCEAL1, FLG, MYH9, COG3, GTPBP10,
ATXN2L, RSF1, NDUFA9, FBL, CGN, SAE1, RABAC1, MAP3K12, IQGAP1, NAPG, EPC1, USP10, LAMA5, AXIN1, VAMP8, SNX12, BYSL, IMP3, FGFR3, LRCH4, H1-1, CWF19L2, PIK3C3, ATP1B3, ASPH,
KIF2C, PAIP2, COMMD3, RPL24, RYK, TCP1, RAD23B, RALY, UBE3C, LSM14A, UBE2O, EEF1B2, NSMCE3, NSFL1C, PECR, ERH, EXOSC6, RALGAPA2, CPT1A, CAP1, STXBP3, CDK5, NUP188, DYNLL1, SNRPG,
MYBBP1A, CDH1, WDR48, ARPC5L, NSUN2, RPS28, CAMK2D, DNAJC8, GRSF1, AUH, FAF2, AHSA1, ACSL3, MPP1, PRKAR2A, MYH2, EWSR1, SNX27, SRSF8, CCDC9, POLR2B, TRAPPC3, CSNK2A2, LYZ, HP1BP3,
SHMT1, SFN, SLC25A10, H4C6, SF3A1, VCAM1, LBR, SERPINB4, CLCA1, PPIE, SLC25A4, ATP5MF, CASC3, NME4, DPY30, NUP153, BRI3BP, RBM15B, POLR1G, RNF130, VARS1, STARD5, RAB11FIP5, ARRB1, A1CF,
FTO, SLX9, DOCK7, ATP6V1C1, ALDH1L2, EEF1G, ACOT9, TMOD1, MFAP2, CDC42, YY1, LGMN, ARF5, RSL1D1, WASL, ITGB1, PHLDB2, PRPS2, DNAJA3, NUP214, HIVEP1, FARSB

Set: HSPA1B
heat shock 70kDa protein 1B. This intronless gene encodes a 70kDa heat shock protein which is a member of the heat shock protein 70 family. In conjuction with other heat shock proteins, this protein stabilizes existing proteins against aggregation and mediates the folding of newly translated proteins in the cytosol and in organelles. It is also involved in the ubiquitin-proteasome pathway through interaction with the AU-rich element RNA-binding protein 1. The gene is located in the major histocompatibility complex class III region, in a cluster with two closely related genes which encode similar proteins. [provided by RefSeq, Jul 2008] (NCBI Entrez Gene Database, 3304)
Link: http://www.ncbi.nlm.nih.gov/gene/3304
